# sensory perception of mechanical stimulus

Organism: Homo sapiens
Source: Harmonizome dataset GO Biological Process Annotations 2023
Set type: biological process
Association: gene-biological process associations from curated gene annotations
Measurement: association by literature curation

The series of events required for an organism to receive a sensory mechanical stimulus, convert it to a molecular signal, and recognize and characterize the signal. This is a neurological process. (Gene Ontology, GO_0050954)

Genes (90):
- TIMM9 (translocase of inner mitochondrial membrane 9)
- COL11A2 (collagen type XI alpha 2 chain)
- ESPNL (espin like)
- WFS1 (wolframin ER transmembrane glycoprotein)
- LRP2 (LDL receptor related protein 2)
- COL1A1 (collagen type I alpha 1 chain)
- SLC26A4 (solute carrier family 26 member 4)
- TIMM10 (translocase of inner mitochondrial membrane 10)
- SOD1 (superoxide dismutase 1)
- CDC14A (cell division cycle 14A)
- WDR1 (WD repeat domain 1)
- SPNS2 (SPNS lysolipid transporter 2, sphingosine-1-phosphate)
- CLRN2 (clarin 2)
- TIMM13 (translocase of inner mitochondrial membrane 13)
- CEMIP (cell migration inducing hyaluronidase 1)
- CHRNB2 (cholinergic receptor nicotinic beta 2 subunit)
- COL11A1 (collagen type XI alpha 1 chain)
- GSDME (gasdermin E)
- P2RX2 (purinergic receptor P2X 2)
- COL4A3 (collagen type IV alpha 3 chain)
- OTOR (otoraplin)
- KCNQ1 (potassium voltage-gated channel subfamily Q member 1)
- USH1C (USH1 protein network component harmonin)
- NIPBL (NIPBL cohesin loading factor)
- TIMM8B (translocase of inner mitochondrial membrane 8 homolog B)
- SPTBN4 (spectrin beta, non-erythrocytic 4)
- ATP2B2 (ATPase plasma membrane Ca2+ transporting 2)
- MYO1A (myosin IA)
- TBX1 (T-box transcription factor 1)
- GRXCR1 (glutaredoxin and cysteine rich domain containing 1)
- PIEZO2 (piezo type mechanosensitive ion channel component 2)
- PJVK (pejvakin)
- ALDH7A1 (aldehyde dehydrogenase 7 family member A1)
- CACNA1D (calcium voltage-gated channel subunit alpha1 D)
- MYO7B (myosin VIIB)
- COL2A1 (collagen type II alpha 1 chain)
- EYA1 (EYA transcriptional coactivator and phosphatase 1)
- PDZD7 (PDZ domain containing 7)
- ATP6V1B1 (ATPase H+ transporting V1 subunit B1)
- BIRC5 (baculoviral IAP repeat containing 5)
- SLC26A5 (solute carrier family 26 member 5)
- GRAP (GRB2 related adaptor protein)
- P2RX4 (purinergic receptor P2X 4)
- MYO3A (myosin IIIA)
- EPS8L2 (EPS8 signaling adaptor L2)
- CDH23 (cadherin related 23)
- PCDH15 (protocadherin related 15)
- LHFPL3 (LHFPL tetraspan subfamily member 3)
- TPRN (taperin)
- CCDC50 (coiled-coil domain containing 50)
- LOXHD1 (lipoxygenase homology PLAT domains 1)
- TMIE (transmembrane inner ear)
- SERPINB6 (serpin family B member 6)
- GRXCR2 (glutaredoxin and cysteine rich domain containing 2)
- HOXA1 (homeobox A1)
- PAX3 (paired box 3)
- RIPOR2 (RHO family interacting cell polarization regulator 2)
- DCDC2 (doublecortin domain containing 2)
- MYH7B (myosin heavy chain 7B)
- ADGRV1 (adhesion G protein-coupled receptor V1)
- USH1G (USH1 protein network component sans)
- WHRN (whirlin)
- MYO7A (myosin VIIA)
- KCNE1 (potassium voltage-gated channel subfamily E regulatory subunit 1)
- GRM7 (glutamate metabotropic receptor 7)
- EML2 (EMAP like 2)
- LRTOMT (leucine rich transmembrane and O-methyltransferase domain containing)
- POU3F4 (POU class 3 homeobox 4)
- TFAP2A (transcription factor AP-2 alpha)
- ROR1 (ROR family WNT receptor 1)
- TSPEAR (thrombospondin type laminin G domain and EAR repeats)
- TBL1X (transducin beta like 1 X-linked)
- CEACAM16 (CEA cell adhesion molecule 16, tectorial membrane component)
- USH2A (usherin)
- NDUFB9 (NADH:ubiquinone oxidoreductase subunit B9)
- CLIC5 (CLIC family member 5)
- MARVELD2 (MARVEL domain containing 2)
- LHFPL4 (LHFPL tetraspan subfamily member 4)
- CABP2 (calcium binding protein 2)
- CRYM (crystallin mu)
- MYO3B (myosin IIIB)
- OTOS (otospiralin)
- LHFPL5 (LHFPL tetraspan subfamily member 5)
- USP53 (ubiquitin specific peptidase 53)
- SLC52A3 (solute carrier family 52 member 3)
- HOMER2 (homer scaffold protein 2)
- SNAI2 (snail family transcriptional repressor 2)
- ATP6V0A4 (ATPase H+ transporting V0 subunit a4)
- ZNF354A (zinc finger protein 354A)
- CLRN1 (clarin 1)

Link: http://amigo.geneontology.org/amigo/term/GO_0050954
